caveolin1dependent
Homo sapiens, Harmonizome dataset GeneRIF Biological Term Annotations

Set type: biological term
Association: gene-biological term associations from literature-supported statements describing functions of genes
Measurement: association by literature curation

Genes (11):
NCF1, SRC, CYBB, IL1R1, CAV1, GABRA1, EGFR, ABL1, DNM2, FN1, ITGB1
